Organism: Homo sapiens
Source: Harmonizome dataset DisGeNET Gene-Phenotype Associations
Set type: phenotype
Association: gene-phenotype associations curated from genetic association studies
Measurement: genetic association by data aggregation from genome-wide association and other genetic association studies

Genes (307):
TRAK1 CACNA1B TRPV4 FHL1 NRXN1 SLC13A5 LPIN1 LMNA TGFB3 RNF113A GABRB2 SLC25A46 FGF12 DNM1 VAPB NEFH RFC1 SLC1A2 B3GALNT2 PIGG CHMP2B TUBA8 ARHGEF2 KIAA0586 CHRNB2
KLHL41 TK2 SUCLA2 TRMU RRM2B SCN8A SLC18A3 COL4A1 NDUFA1 WNK1 SZT2 TMEM240 STX16 NEB MTPAP IQSEC2 RYR1 CFL2 B4GALNT1 NECAP1 LRSAM1 TBC1D24 TRAPPC11 TTR BICD2
SLC52A3 SLC25A19 TTPA DNAJC6 STXBP1 ABCA1 EMC1 POMGNT2 ALDH5A1 SBF2 ACO2 PEX2 CRYAB PIK3R5 ATXN1 TSPYL1 GCSH NAGLU NDUFA9 CLTC POMT2 SLC35A1 ACTA1 ATP7A ERCC3
PTRH2 IGHMBP2 PNPT1 SHANK3 VPS13A RAI1 RAB7A MSTO1 ATN1 FGD4 ARV1 STAC3 CYFIP2 DGUOK GRIN2D MYH14 RMND1 TPM2 AGRN INF2 MT-ND1 MT-ND5 SNX14 NDRG1 SYNJ1
MAG OTOG PHYH SNIP1 KY ATXN10 KIF1A PGM3 GRIN2A WWOX RETREG1 DNMT1 C19orf12 SELENON DOCK3 PARS2 GLDC NARS2 MT-ND3 KARS1 TDP1 PIGN TRMT5 KCNJ18 POMK
ELP1 PEX5 HCN1 AARS1 PMM2 ATP6AP2 TBCK SLC25A1 NTRK2 AP3B2 KLC2 CHAT PLP1 MYPN MT-ATP6 COX6A1 TARDBP TRIM32 SPTLC1 YWHAG TBK1 FKRP ATXN7 PRX KIF1B
FLI1 PEX6 FKTN MCM3AP CNTNAP2 SOX10 IARS2 ACTL6B POMT1 AMT CHCHD10 BAG3 PYROXD1 MYO9A GEMIN4 SCN9A MT-ND2 PMP22 HSPB1 DEAF1 ATXN2 GTF2E2 FMR1 COLQ GABRA3
ERCC6 SIL1 PEX12 DMD FLNC UBA5 HNRNPDL INPP5K BEAN1 WDR81 LAMB2 DHDDS BSND ABHD12 SQSTM1 CLCNKB HMGCL GNB4 GDAP1 PDK3 RXYLT1 POLG2 B3GNT1 DARS2 LITAF
SNAP25 HK1 FIG4 MRE11 ELOVL4 NUS1 COA7 KBTBD13 DNM2 MYOT MT-ND4 SIGMAR1 MPZ PODXL DKC1 CNTNAP1 COASY CLCNKA ERCC2 LMOD3 EEF1A2 ACAT1 SCN3A AIFM1 FBN1
PSAP SMN1 RNF170 ATP1A1 APTX CACNA1A POMGNT1 MFN2 TBC1D23 MPLKIP TPM3 DYNC1H1 COL13A1 RUBCN MED25 GABRG2 PPP3CA TPI1 NGLY1 TWNK ATP6V1A HSPB8 XPA ACD PEX1
SMPD1 RTEL1 PNPLA6 CRPPA EGR2 KCNA2 GNAS QRICH1 SYT2 NDUFS4 DCAF8 AR TINF2 GRIA3 FDX2 VCP FLII ARSA ZSWIM6 SLC25A4 MPV17 EXOSC9 LARGE1 KCND3 NFASC
MEGF10 GJB1 VAMP1 HSPG2 SMN2 LRP4 MME PEX7 POLG SLC52A2 SLC5A7 TERT CACNA1S C9orf72 SCYL1 KCNB1 LYST GARS1 REEP1 NEFL PARN GTF2H5 ABAT COG7 WARS1
FUS SYNGAP1 DAG1 MGME1 CNKSR2 SYNE1 MT-ND6

Gene set: Hyporeflexia
Reduction of neurologic reflexes such as the knee-jerk reaction. (Human Phenotype Ontology, HP_0001265)
Link: https://www.disgenet.org/browser/0/1/0/C0151888
